GO term: adrenergic receptor signaling pathway
Species: Rattus norvegicus
Database: Gene Ontology annotations
Description: A G protein-coupled receptor signaling pathway initiated by a ligand binding to an adrenergic receptor on the surface of a target cell, and ending with the regulation of a downstream cellular process.
Identifier: GO:0071875
Synonyms: adrenergic receptor signalling pathway; adrenoceptor signaling pathway
Parent terms: is a G protein-coupled receptor signaling pathway
Child terms with annotated genes: adenylate cyclase-activating adrenergic receptor signaling pathway (13); adenylate cyclase-inhibiting adrenergic receptor signaling pathway (4); phospholipase C-activating adrenergic receptor signaling pathway (2)
Aspect: biological process
Evidence codes: IBA biological aspect of ancestor; IEA electronic annotation; IMP mutant phenotype; ISO sequence orthology; ISS sequence or structural similarity

Genes annotated directly (9):
- Akap13 (A-kinase anchoring protein 13): involved in, IMP PMID:23090968; ISS; ISO
- Adra1a (adrenoceptor alpha 1A): acts upstream of or within, ISO | involved in, IEA
- Lmbrd2 (LMBR1 domain containing 2): involved in, IBA; IEA; ISO
- Drd4 (dopamine receptor D4): involved in, IEA
- Adra2b (adrenoceptor alpha 2B): involved in, IEA; ISO
- Gpr88 (G-protein coupled receptor 88): involved in, IEA
- Adra2a (adrenoceptor alpha 2A): involved in, IEA; ISO
- Adra1b (adrenoceptor alpha 1B): involved in, IEA
- Pde4d (phosphodiesterase 4D): involved in, IMP (occurs in cardiac muscle cell; part of positive regulation of heart rate) PMID:19801680

Genes annotated directly: involved in, ISO (4):
- Adra2c (adrenoceptor alpha 2C)
- Adrb2 (adrenoceptor beta 2)
- Kcnq1 (potassium voltage-gated channel subfamily Q member 1)
- Zdhhc21 (zDHHC palmitoyltransferase 21)

Further genes annotated to more specific terms (9):
- Adcy9 (adenylate cyclase 9)
- Adra1d (adrenoceptor alpha 1D)
- Adrb1 (adrenoceptor beta 1)
- Adrb3 (adrenoceptor beta 3)
- Drd5 (dopamine receptor D5)
- Gnas (GNAS complex locus)
- Gpr101 (G protein-coupled receptor 101)
- Pln (phospholamban)
- Rapgef2 (Rap guanine nucleotide exchange factor 2)
